Organism: Mus musculus
Source: RegNetwork

Targets (510):
Fbxl19, Hmox1, Mylpf, mmu-miR-1199-3p, Hdac1, mmu-miR-540-5p, Stra6, Slc6a7, Btc, Stk36, mmu-miR-28a-3p, mmu-miR-195a-5p, mmu-miR-543-5p, Ifne, mmu-miR-24-1-5p, Mapk14, mmu-miR-3097-5p, Pgs1, mmu-miR-425-3p, Elavl4, Fkbp15, Mir467h, mmu-miR-374c-3p, mmu-miR-218-2-3p, mmu-miR-670-5p,
Mrm2, Grm3, Atg2a, Mir6402, Ppia, mmu-miR-3108-3p, mmu-miR-496a-5p, mmu-miR-297a-5p, Slc43a2, mmu-miR-5621-3p, Adcy6, Septin9, mmu-miR-673-5p, mmu-miR-3110-5p, Odam, Chd7, Lins1, Cep41, mmu-miR-665-3p, Mir6238, Elmo3, Tmem132e, mmu-miR-3059-3p, mmu-miR-10b-3p, mmu-miR-3089-5p,
mmu-miR-1247-5p, Cdc42ep3, Trmt2a, Nckap5, mmu-miR-541-5p, Mir3062, Mir1191, Epc1, Ptp4a3, mmu-miR-299a-3p, Ncapd2, mmu-miR-28a-5p, mmu-miR-190a-5p, mmu-miR-3067-5p, mmu-miR-196b-3p, mmu-miR-212-3p, mmu-let-7e-5p, Chd3, mmu-miR-486-3p, Alb, mmu-miR-3058-3p, mmu-miR-323-5p, mmu-miR-369-5p, Cbarp, mmu-miR-323-3p,
Ablim1, Smarca2, Jup, Mir1951, Mir6410, mmu-miR-199b-3p, Skida1, mmu-miR-465c-3p, mmu-miR-132-3p, mmu-miR-411-3p, Amigo3, Nme2, mmu-miR-702-3p, Ganab, Nabp2, Mir6374, Mir6379, mmu-miR-299a-5p, Kcnd1, mmu-miR-670-3p, Arhgef1, Gtf2h4, mmu-miR-669a-3p, mmu-miR-1186b, mmu-miR-369-3p,
mmu-miR-377-3p, mmu-miR-6537-5p, mmu-miR-1929-5p, Pik3c2a, Arhgap23, Agap2, Dync1h1, mmu-miR-338-3p, mmu-miR-199b-5p, mmu-miR-337-5p, Grhl1, Mir453, mmu-miR-3544-3p, mmu-miR-379-5p, mmu-miR-195a-3p, Kif26b, Sox13, Celf3, mmu-miR-384-3p, mmu-miR-381-3p, mmu-miR-154-3p, mmu-miR-467a-3p, Mir28c, mmu-miR-132-5p, Ctbp2,
mmu-miR-495-5p, mmu-miR-218-5p, 4933427D14Rik, Or52n3, Vcl, Fau, mmu-miR-758-5p, Krt90, mmu-miR-702-5p, Fosl2, Mir717, Mir3969, Mir6403, mmu-miR-873a-3p, mmu-miR-760-5p, Mir694, Anxa7, mmu-miR-101b-3p, Mpzl1, mmu-miR-337-3p, Dlgap3, Ksr2, Gm8179, mmu-miR-409-3p, Tnfsf18,
mmu-miR-3082-3p, Pten, mmu-miR-99b-3p, mmu-miR-133b-3p, mmu-miR-486-5p, mmu-miR-23b-5p, mmu-miR-411-5p, Msra, D130009I18Rik, mmu-miR-344e-5p, Mir6420, Adamts15, mmu-miR-1197-5p, Mir6538, 9530052E02Rik, Trim72, mmu-miR-339-3p, mmu-miR-1247-3p, Mir6405, Mir6382, 4930474N09Rik, Lrrc38, Mir1903, Mir6541, Mir2139,
mmu-let-7b-5p, mmu-miR-3113-3p, Alx4, Speg, mmu-miR-669a-5p, Dtx3, Cxcr5, Mir1949, mmu-miR-465b-3p, mmu-miR-146b-3p, Aebp2, mmu-miR-667-5p, mmu-miR-541-3p, mmu-miR-384-5p, mmu-miR-203-5p, mmu-miR-377-5p, mmu-miR-3059-5p, mmu-miR-3060-3p, Ikzf3, mmu-miR-1968-5p, Anxa9, Bcl2, mmu-miR-497-5p, mmu-miR-425-5p, Foxp3,
Trim63, Mex3b, mmu-miR-3089-3p, St6galnac5, Vax1, mmu-miR-495-3p, Cbx4, mmu-miR-3110-3p, Mir706, mmu-miR-540-3p, 2610028E06Rik, mmu-miR-539-3p, mmu-miR-1224-3p, C330018D20Rik, Mir6352, mmu-miR-380-5p, Mir5123, Nudt21, Pcolce, Mir6240, Trpm1, Syt7, mmu-miR-666-5p, mmu-miR-3067-3p, mmu-miR-203-3p,
Tbx3, mmu-miR-5097, Gls, mmu-miR-339-5p, mmu-miR-3058-5p, mmu-let-7b-3p, Mir1899, Slc2a4rg-ps, mmu-miR-487b-3p, mmu-miR-3107-5p, Zmpste24, mmu-miR-3062-3p, Egr1, 2310065F04Rik, mmu-miR-23b-3p, mmu-miR-10b-5p, Lime1, Alox12b, Vps8, Doc2g, mmu-miR-758-3p, Arfgap2, mmu-miR-410-5p, Ung, Fign,
1700025N23Rik, mmu-miR-3097-3p, Napb, Rpl34, mmu-miR-3077-3p, Gtpbp3, Grm4, Mir496b, Zfp277, mmu-miR-666-3p, Spata3, Mir6357, Pik3r3, Smarca4, Yme1l1, Dus3l, Zfp668, Glra1, Rassf4, mmu-miR-467b-3p, Ggnbp2, Mir707, mmu-miR-24-3p, mmu-miR-412-3p, Mir5118,
mmu-miR-544-5p, mmu-miR-3108-5p, Mir6375, mmu-miR-539-5p, St6gal1, mmu-miR-137-3p, G6b, mmu-miR-190a-3p, Myrf, mmu-miR-3076-5p, Rnf224, Mir1931, Myot, mmu-miR-191-3p, mmu-miR-680, Tnfsf15, mmu-miR-3066-3p, mmu-miR-543-3p, mmu-miR-374c-5p, Zfp105, mmu-miR-107-3p, Pias1, mmu-miR-3082-5p, mmu-miR-3079-3p, mmu-miR-875-3p,
mmu-miR-328-5p, Mir3961, Otud7a, Npr1, Mir713, mmu-miR-380-3p, Aatk, mmu-miR-465c-5p, mmu-miR-133b-5p, Smarcc1, Cxxc5, Kars1, mmu-miR-27b-5p, Mir5104, mmu-miR-673-3p, Ccdc73, Mir30f, Borcs8, mmu-let-7e-3p, mmu-miR-196a-5p, Nt5c1a, Dhrs11, mmu-miR-221-3p, Dock9, Zfp148,
Stip1, Mir7j, Serpinh1, mmu-miR-154-5p, mmu-miR-219-2-3p, mmu-miR-496a-3p, Tubb4b, Mir599, mmu-let-7c-2-3p, Sqor, mmu-miR-467b-5p, Fam50a, Wnt11, Mir6397, mmu-miR-497-3p, Gpa33, Gh, mmu-miR-6540-3p, mmu-miR-487b-5p, Mir695, mmu-miR-1196-5p, mmu-miR-3064-5p, Mir5710, Mir6369, Hapln1,
mmu-miR-344e-3p, mmu-miR-875-5p, mmu-miR-212-5p, Slk, Sall1, Mir670, Gm7694, Saa1, Map3k13, Itga5, mmu-miR-101b-5p, Nab1, mmu-miR-99b-5p, 4930438E09Rik, 4833411C07Rik, Egr4, mmu-miR-465b-5p, mmu-miR-410-3p, Foxo4, Trpv6, Pitx2, mmu-let-7c-5p, Dact3, mmu-miR-149-5p, mmu-miR-137-5p,
Eno2, Gal3st3, mmu-miR-1966-5p, Nr4a2, mmu-miR-5134-3p, Ssmem1, mmu-miR-3064-3p, Hydin, mmu-let-7i-3p, Mir6337, Mir5128, Ezr, Mal, C2cd2l, mmu-miR-665-5p, Aamp, mmu-miR-216a-5p, Nkx2-9, Mir1907, Mir1952, mmu-miR-466c-5p, Scpppq1, Tmem253, Wnt8b, mmu-miR-191-5p,
mmu-let-7i-5p, mmu-miR-412-5p, Gm15612, mmu-miR-3544-5p, mmu-miR-146b-5p, 4930511A02Rik, Rnf19a, mmu-miR-409-5p, mmu-miR-3077-5p, Tia1, mmu-miR-6540-5p, Slc26a7, mmu-miR-1196-3p, Pcf11, Sertad4, mmu-miR-196b-5p, Cdh24, Nos3, Myt1, mmu-miR-1197-3p, Pus10, mmu-miR-149-3p, mmu-miR-3113-5p, mmu-miR-196a-1-3p, mmu-miR-3107-3p,
mmu-miR-5134-5p, Mir1900, Lefty1, Mir681, Sim2, mmu-miR-221-5p, Mir5106, Hdac2, mmu-miR-467a-5p, mmu-miR-130a-3p, Mir6361, mmu-miR-26b-3p, Zfp36l1, Magee2, Zfp608, Tstd1, mmu-miR-760-3p, Znhit2, Mir1906-1, mmu-miR-27b-3p, mmu-miR-6537-3p, mmu-miR-107-5p, mmu-miR-3066-5p, Mir5114, mmu-miR-1199-5p,
Anp32e, Lhx8, Mir1893, Ndrg1, Pals2, Slc34a3, mmu-miR-216a-3p, mmu-miR-328-3p, Gnl2, mmu-miR-667-3p, Cd209b, Trp53tg5, Cul9, mmu-miR-1968-3p, Trim44, mmu-miR-1966-3p, Dennd2d, Grik3, mmu-miR-130a-5p, mmu-miR-3062-5p, mmu-miR-544-3p, mmu-miR-219-5p, Cwc15, Ifrd2, Hadh,
mmu-miR-3076-3p, mmu-miR-1224-5p, mmu-miR-5621-5p, Natd1, Sgca, Dab2ip, mmu-miR-466c-3p, mmu-miR-26b-5p, mmu-miR-338-5p, Sbf1, Wdr45, mmu-miR-3060-5p, mmu-miR-125a-3p, Ctbp1, Cyp39a1, mmu-miR-379-3p, E130102H24Rik, Pex6, mmu-miR-3079-5p, Ca10, mmu-miR-125a-5p, Hlx, Hsd17b13, Chd2, Mir2137,
Ppp2r5d, Mir6404, A330023F24Rik, Lcmt2, Nme9, mmu-miR-873a-5p, Mir1932, Fhip1b, Pcyt1b, mmu-miR-1929-3p

Regulator: Ikzf1 (IKAROS family zinc finger 1)
